GO term: bone mineralization involved in bone maturation
Species: Homo sapiens
Database: Gene Ontology annotations
Description: The deposition of hydroxyapatite, involved in the progression of the skeleton from its formation to its mature state.
Identifier: GO:0035630
Parent terms: is a bone mineralization; part of ossification involved in bone maturation
Aspect: biological process
Evidence codes: IBA biological aspect of ancestor; IDA direct assay; IEA electronic annotation

Genes annotated directly (4):
- CCDC154 (coiled-coil domain containing 154): involved in, IBA
- IGF1 (insulin like growth factor 1): involved in, IDA PMID:16433617
- LEP (leptin): involved in, IEA
- PHOSPHO1 (phosphoethanolamine/phosphocholine phosphatase 1): involved in, IBA
